# Pdxk

Organism: Mus musculus
Source: miEAA, miRTarBase mature

microRNAs (37):
- mmu-miR-1195
- mmu-miR-1199-5p
- mmu-miR-1896
- mmu-miR-1933-3p
- mmu-miR-1b-5p
- mmu-miR-297b-3p
- mmu-miR-298-5p
- mmu-miR-3076-5p
- mmu-miR-3089-5p
- mmu-miR-3100-3p
- mmu-miR-3105-3p
- mmu-miR-374c-5p
- mmu-miR-431-5p
- mmu-miR-466a-3p
- mmu-miR-466b-3p
- mmu-miR-466c-3p
- mmu-miR-466d-3p
- mmu-miR-466d-5p
- mmu-miR-466e-3p
- mmu-miR-466i-5p
- mmu-miR-466k
- mmu-miR-466m-3p
- mmu-miR-466n-3p
- mmu-miR-466o-3p
- mmu-miR-466p-3p
- mmu-miR-467g
- mmu-miR-542-3p
- mmu-miR-665-3p
- mmu-miR-669e-5p
- mmu-miR-669m-3p
- mmu-miR-679-5p
- mmu-miR-703
- mmu-miR-706
- mmu-miR-709
- mmu-miR-804
- mmu-miR-876-5p
- mmu-miR-881-3p
